Relations of Homo sapiens PSAP in MSigDB transcription factor motif sets, through Pathway Commons

PSAP has its expression controlled by ETS2; SREBF1.